cardiac chamber formation
Homo sapiens, Harmonizome dataset GO Biological Process Annotations

The developmental process pertaining to the initial formation of a cardiac chamber from unspecified parts. A cardiac chamber is an enclosed cavity within the heart. (Gene Ontology, GO_0003207)

Link: http://amigo.geneontology.org/amigo/term/GO:0003207
Set type: biological process
Association: gene-biological process associations from curated gene annotations
Measurement: association by literature curation

Genes (11):
TBX5, TBX20, SMARCD3, MEF2C, SOX4, HAND1, NKX2-5, SOX11, NOTCH1, MESP1, HAND2
